Gene list: cdx2
Organism: Homo sapiens
Source: Harmonizome dataset GeneRIF Biological Term Annotations
Set type: biological term
Association: gene-biological term associations from literature-supported statements describing functions of genes
Measurement: association by literature curation
caudal type homeobox 2. This gene is a member of the caudal-related homeobox transcription factor gene family. The encoded protein is a major regulator of intestine-specific genes involved in cell growth an differentiation. This protein also plays a role in early embryonic development of the intestinal tract. Aberrant expression of this gene is associated with intestinal inflammation and tumorigenesis. [provided by RefSeq, Jan 2012] (NCBI Entrez Gene Database, 1045)

Genes (101):
- ABCB1 (ATP binding cassette subfamily B member 1)
- ADGRB3 (adhesion G protein-coupled receptor B3)
- ALPI (alkaline phosphatase, intestinal)
- AMACR (alpha-methylacyl-CoA racemase)
- APC (APC regulator of Wnt signaling pathway)
- ATOH1 (atonal bHLH transcription factor 1)
- AXIN2 (axin 2)
- BMP2 (bone morphogenetic protein 2)
- BMP4 (bone morphogenetic protein 4)
- BRAF (B-Raf proto-oncogene, serine/threonine kinase)
- CALB2 (calbindin 2)
- CASR (calcium sensing receptor)
- CCND1 (cyclin D1)
- CD44 (CD44 molecule (IN blood group))
- CDH1 (cadherin 1)
- CDH17 (cadherin 17)
- CDHR5 (cadherin related family member 5)
- CDKN1A (cyclin dependent kinase inhibitor 1A)
- CDKN1B (cyclin dependent kinase inhibitor 1B)
- CDX1 (caudal type homeobox 1)
- CDX2 (caudal type homeobox 2)
- CFTR (CF transmembrane conductance regulator)
- CLDN1 (claudin 1)
- CLDN2 (claudin 2)
- CLDN3 (claudin 3)
- CLDN4 (claudin 4)
- CREB1 (cAMP responsive element binding protein 1)
- CTNNB1 (catenin beta 1)
- DHRS9 (dehydrogenase/reductase 9)
- DPP4 (dipeptidyl peptidase 4)
- DSC1 (desmocollin 1)
- DSC2 (desmocollin 2)
- DSC3 (desmocollin 3)
- EFNA1 (ephrin A1)
- ELMO3 (engulfment and cell motility 3)
- EOMES (eomesodermin)
- FABP6 (fatty acid binding protein 6)
- GATA4 (GATA binding protein 4)
- GNAS (GNAS complex locus)
- GSTP1 (glutathione S-transferase pi 1)
- GUCY2C (guanylate cyclase 2C)
- HIF1A (hypoxia inducible factor 1 subunit alpha)
- HNF1A (HNF1 homeobox A)
- HNF4A (hepatocyte nuclear factor 4 alpha)
- IGF2BP3 (insulin like growth factor 2 mRNA binding protein 3)
- IGFBP3 (insulin like growth factor binding protein 3)
- IL6 (interleukin 6)
- KLF4 (KLF transcription factor 4)
- KRT20 (keratin 20)
- KRT7 (keratin 7)
- LCT (lactase)
- MAPK1 (mitogen-activated protein kinase 1)
- MAPK3 (mitogen-activated protein kinase 3)
- MEP1A (meprin A subunit alpha)
- MIR125B1 (microRNA 125b-1)
- MIR181D (microRNA 181d)
- MLH1 (mutL homolog 1)
- MME (membrane metalloendopeptidase)
- MMP7 (matrix metallopeptidase 7)
- MOK (MOK protein kinase)
- MS4A12 (membrane spanning 4-domains A12)
- MUC1 (mucin 1, cell surface associated)
- MUC2 (mucin 2, oligomeric mucus/gel-forming)
- MUC5AC (mucin 5AC, oligomeric mucus/gel-forming)
- MUC6 (mucin 6, oligomeric mucus/gel-forming (gene/pseudogene))
- MYC (MYC proto-oncogene, bHLH transcription factor)
- NAPSA (napsin A aspartic peptidase)
- NFKB1 (nuclear factor kappa B subunit 1)
- NKX2-1 (NK2 homeobox 1)
- NR1H4 (nuclear receptor subfamily 1 group H member 4)
- PBX1 (PBX homeobox 1)
- PDX1 (pancreatic and duodenal homeobox 1)
- PITX1 (paired like homeodomain 1)
- POU2F1 (POU class 2 homeobox 1)
- POU5F1 (POU class 5 homeobox 1)
- PTEN (phosphatase and tensin homolog)
- PTGS2 (prostaglandin-endoperoxide synthase 2)
- REG4 (regenerating family member 4)
- ROR2 (ROR family WNT receptor 2)
- S100G (S100 calcium binding protein G)
- SBNO1 (strawberry notch homolog 1)
- SHH (sonic hedgehog signaling molecule)
- SLC10A2 (solute carrier family 10 member 2)
- SLC15A1 (solute carrier family 15 member 1)
- SLC46A1 (solute carrier family 46 member 1)
- SMAD4 (SMAD family member 4)
- SMARCA2 (SWI/SNF related BAF chromatin remodeling complex subunit ATPase 2)
- SNAI1 (snail family transcriptional repressor 1)
- SOAT2 (sterol O-acyltransferase 2)
- SOX2 (SRY-box transcription factor 2)
- SOX9 (SRY-box transcription factor 9)
- SP1 (Sp1 transcription factor)
- SPP1 (secreted phosphoprotein 1)
- SRD5A1 (steroid 5 alpha-reductase 1)
- TBXT (T-box transcription factor T)
- TCF7L2 (transcription factor 7 like 2)
- TNF (tumor necrosis factor)
- TP53 (tumor protein p53)
- VDR (vitamin D receptor)
- VIL1 (villin 1)
- WNT5A (Wnt family member 5A)
